Zymoseptoria tritici ST99CH_3D7: curated Gene Ontology annotations
Source: UniProt-GOA
Evidence codes: EXP inferred from experiment; ISS sequence or structural similarity

extracellular region (cellular component, GO:0005576)
- Mg1LysM (Secreted LysM effector Mg1LysM): located in, EXP PMID:32574207
- Mgx1LysM (Secreted LysM effector Mgx1LysM): located in, ISS
